Phenotype: nutrient uptake: decreased (choline)
Species: Saccharomyces cerevisiae S288C
Database: Saccharomyces Genome Database phenotype annotations
Parent terms: is a nutrient uptake: decreased

Genes whose perturbation gives this phenotype (1):
- HNM1 (Hnm1p): null, classical genetics PMID:16487344; null, classical genetics, reduced choline uptake compared to wt PMID:38302740
